Organism: Escherichia coli K-12
Source: Gene Ontology annotations
Aspect: cellular component
Evidence codes: IBA biological aspect of ancestor; IDA direct assay; IEA electronic annotation; RCA reviewed computational analysis

Genes annotated directly (6):
- yeaY (Slp family lipoprotein YeaY): is active in, IBA | located in, IEA
- cydX (cytochrome bd-I accessory subunit CydX): located in, IDA PMID:21778229
- ompA: located in, IDA PMID:12509434; IDA PMID:20081027; IDA PMID:3047120
- slp (starvation lipoprotein): is active in, IBA | located in, IDA PMID:16079137; IEA
- ycgV (putative autotransporter adhesin YcgV): located in, IEA; RCA PMID:12192075
- amiD (N-acetylmuramoyl-L-alanine amidase D): located in, IDA PMID:17526703

Genes annotated directly: located in, IEA (21):
bamA, bamE, bcsC, fecA, GspDalpha, hofQ, lpp, lptD, lptE, mltA, ompW, osmE, slyB, tamA, tolC, ycfJ, yfaL, yfgH, yhjY, ypjA, yqhH

Further genes annotated to more specific terms (106):
acrZ actS Ag43 appX bamB bamC bamD bglH bhsA blc btuB chiP cirA csgB csgE csgF csgG cusC digH dolP elfC emtA exbB exbD fadL
fepA fhuA fhuE fimD fiu flgG flgH gfcE htrE lamB loiP lolB lpoA lpoB lptA lptM mdtP mepS mipA mlaA mliC mltB mltC mltF nanC
nfrA nlpD nlpE ompC ompF ompG ompL ompN ompT ompX pagP pal pgaA pgaB pgpB phoE pldA ppk pqiC pqqU rcsF rlpA rsxG rzoD rzoR
sfmD tamB tonB tsx uidC wza yaiO yaiW ybcH ybgQ ybhC ychO yddB yddL ydeT ydiY yeeJ yehB yfaZ yfeN yghG ygiB yhcD yiaD yiaT
yidQ yliI ynbE ynfB yraJ yzcX

GO term: outer membrane
The external membrane of Gram-negative bacteria or certain organelles such as mitochondria and chloroplasts; freely permeable to most ions and metabolites.
Identifier: GO:0019867
Parent terms: is a membrane
Child terms with annotated genes: cell outer membrane (127)
